# artery disease

Organism: Xenopus tropicalis
Source: Alliance of Genome Resources disease annotations
Further genes annotated only to more specific terms: 1309
Evidence codes: IEA electronic annotation

A vascular disease that is located in an artery.

Associated genes (79):
- ptger4 (prostaglandin E receptor 4): implicated via orthology, IEA based on Ptger4 (Rno)
- LOC100491548 (indolethylamine N-methyltransferase): marker via orthology, IEA based on NNMT (Hsa)
- LOC116411693 (tachykinin-like peptide): implicated via orthology, IEA based on Tac1 (Rno)
- LOC100485079 (intelectin-1): marker via orthology, IEA based on ITLN1 (Hsa)
- LOC100497639 (nicotinamide N-methyltransferase): marker via orthology, IEA based on NNMT (Hsa)
- LOC100491384 (nicotinamide N-methyltransferase): marker via orthology, IEA based on NNMT (Hsa)
- LOC100492062 (nicotinamide N-methyltransferase): marker via orthology, IEA based on NNMT (Hsa)
- LOC100491890 (nicotinamide N-methyltransferase): marker via orthology, IEA based on NNMT (Hsa)
- tacr3 (tachykinin receptor 3): implicated via orthology, IEA based on Tacr3 (Rno)
- itln2 (intelectin 2): marker via orthology, IEA based on ITLN1 (Hsa)
- cnr1 (cannabinoid receptor 1 (brain)): implicated via orthology, IEA based on Cnr1 (Rno)
- mmp28 (matrix metallopeptidase 28): marker via orthology, IEA based on MMP28 (Hsa)
- LOC100497323 (nicotinamide N-methyltransferase): marker via orthology, IEA based on NNMT (Hsa)
- pnmt.2 (phenylethanolamine N-methyltransferase gene 2): marker via orthology, IEA based on NNMT (Hsa)
- LOC105948230 (alpha-1-antitrypsin): marker via orthology, IEA based on SERPINA5 (Hsa)
- LOC100485824 (indolethylamine N-methyltransferase): marker via orthology, IEA based on NNMT (Hsa)
- itln1al (intelectin-1a-like): marker via orthology, IEA based on ITLN1 (Hsa)
- XB5846576 (provisional ortholog of nicotinamide N-methyltransferase): marker via orthology, IEA based on NNMT (Hsa)
- XB5821669 (provisional ortholog of nicotinamide N-methyltransferase): marker via orthology, IEA based on NNMT (Hsa)
- LOC100127857 (uncharacterized LOC100127857): marker via orthology, IEA based on ITLN1 (Hsa)
- lum (lumican): marker via orthology, IEA based on LUM (Hsa)
- LOC100485680 (nicotinamide N-methyltransferase): marker via orthology, IEA based on NNMT (Hsa)
- f11r (F11 receptor): marker via orthology, IEA based on F11r (Rno)
- sult1a1 (sulfotransferase family 1A member 1): marker via orthology, IEA based on Sult1a1 (Rno)
- LOC100497944 (nicotinamide N-methyltransferase-like): marker via orthology, IEA based on NNMT (Hsa)
- mthfr (methylenetetrahydrofolate reductase (NAD(P)H)): implicated via orthology, IEA based on MTHFR (Hsa)
- pnmtl (phenylethanolamine N-methyltransferase like): marker via orthology, IEA based on NNMT (Hsa)
- LOC100491049 (nicotinamide N-methyltransferase): marker via orthology, IEA based on NNMT (Hsa)
- adk (adenosine kinase): implicated via orthology, IEA based on Adk (Rno)
- LOC100497161 (nicotinamide N-methyltransferase): marker via orthology, IEA based on NNMT (Hsa)
- plcd1 (phospholipase C delta 1): implicated via orthology, IEA based on Plcd1 (Rno)
- LOC101735031 (nicotinamide N-methyltransferase): marker via orthology, IEA based on NNMT (Hsa)
- nos1 (nitric oxide synthase 1): marker via orthology, IEA based on Nos1 (Rno)
- LOC101731924 (nicotinamide N-methyltransferase): marker via orthology, IEA based on NNMT (Hsa)
- gstm1 (glutathione S-transferase mu 1): marker via orthology, IEA based on Gstm1 (Rno)
- mett (methyltransferase): marker via orthology, IEA based on NNMT (Hsa)
- cat.2 (catalase, gene 2): marker via orthology, IEA based on Cat (Rno)
- pln (phospholamban): marker via orthology, IEA based on Pln (Rno)
- fdxr (ferredoxin reductase): marker via orthology, IEA based on FDXR (Hsa)
- LOC100491215 (indolethylamine N-methyltransferase): marker via orthology, IEA based on NNMT (Hsa)
- LOC100494223 (protein S100-B): marker via orthology, IEA based on S100b (Rno)
- LOC100485981 (nicotinamide N-methyltransferase): marker via orthology, IEA based on NNMT (Hsa)
- nnmt (nicotinamide N-methyltransferase): marker via orthology, IEA based on NNMT (Hsa)
- XB5771954 (provisional ortholog of nicotinamide N-methyltransferase): marker via orthology, IEA based on NNMT (Hsa)
- inmt (indolethylamine N-methyltransferase): marker via orthology, IEA based on NNMT (Hsa)
- LOC100491286 (nicotinamide N-methyltransferase): marker via orthology, IEA based on NNMT (Hsa)
- cgl.2 (egg cortical granule lectin gene 2): marker via orthology, IEA based on ITLN1 (Hsa)
- XB5945007 (provisional ortholog of nicotinamide N-methyltransferase): marker via orthology, IEA based on NNMT (Hsa)
- bdkrb2 (bradykinin receptor B2): implicated via orthology, IEA based on BDKRB2 (Hsa)
- LOC100496871 (nicotinamide N-methyltransferase): marker via orthology, IEA based on NNMT (Hsa)
- ptafr (platelet activating factor receptor): implicated via orthology, IEA based on Ptafr (Rno)
- xdh (xanthine dehydrogenase): marker via orthology, IEA based on Xdh (Rno)
- itln1 (intelectin 1): marker via orthology, IEA based on ITLN1 (Hsa)
- cat (catalase, gene 1): marker via orthology, IEA based on Cat (Rno)
- LOC100492889 (nicotinamide N-methyltransferase): marker via orthology, IEA based on NNMT (Hsa)
- phactr1 (phosphatase and actin regulator 1): implicated via orthology, IEA based on PHACTR1 (Hsa)
- rbp4 (retinol binding protein 4): marker via orthology, IEA based on RBP4 (Hsa)
- XB5909790 (MGC80314 protein): marker via orthology, IEA based on TXN (Hsa)
- tacr1 (tachykinin receptor 1): implicated via orthology, IEA based on Tacr1 (Rno)
- tac1 (tachykinin precursor 1): implicated via orthology, IEA based on Tac1 (Rno)
- ptgis (prostaglandin I2 (prostacyclin) synthase): implicated via orthology, IEA based on PTGIS (Hsa)
- LOC108645664 (nicotinamide N-methyltransferase): marker via orthology, IEA based on NNMT (Hsa)
- gdf10 (growth differentiation factor 10): marker via orthology, IEA based on GDF10 (Hsa)
- cat.3 (catalase, gene 3): marker via orthology, IEA based on Cat (Rno)
- LOC116412074 (nicotinamide N-methyltransferase-like): marker via orthology, IEA based on NNMT (Hsa)
- cfd (complement factor D): marker via orthology, IEA based on CFD (Hsa)
- LOC108645503 (nicotinamide N-methyltransferase): marker via orthology, IEA based on NNMT (Hsa)
- LOC101733847 (nicotinamide N-methyltransferase): marker via orthology, IEA based on NNMT (Hsa)
- XB5846730 (provisional ortholog of nicotinamide N-methyltransferase): marker via orthology, IEA based on NNMT (Hsa)
- LOC100127565 (uncharacterized LOC100127565): marker via orthology, IEA based on ITLN1 (Hsa)
- LOC100492223 (nicotinamide N-methyltransferase): marker via orthology, IEA based on NNMT (Hsa)
- gpc3 (glypican 3): marker via orthology, IEA based on GPC3 (Hsa)
- XB5814630 (provisional ortholog of indolethylamine N-methyltransferase): marker via orthology, IEA based on NNMT (Hsa)
- tspan8 (tetraspanin 8): marker via orthology, IEA based on TSPAN8 (Hsa)
- por (P450 (cytochrome) oxidoreductase): marker via orthology, IEA based on Por (Rno)
- itgb3 (integrin subunit beta 3): implicated via orthology, IEA based on Itgb3 (Rno)
- XB5873751 (uncharacterized XB5873751): marker via orthology, IEA based on NNMT (Hsa)
- adra1a (adrenoceptor alpha 1A): implicated via orthology, IEA based on Adra1a (Rno)
- LOC100493051 (nicotinamide N-methyltransferase): marker via orthology, IEA based on NNMT (Hsa)

Identifier: DOID:0050828
Synonyms: arterial disease; arterial disorder
Parent terms: is a vascular disease
Child terms with annotated genes: arterial calcification of infancy (2); peripheral artery disease (11); retinal arterial tortuosity (1); hypertension (804); Sneddon syndrome (1); arteriosclerosis (641); renal artery disease (4); coronary artery disease (545); carotid artery disease (149); cerebral arterial disease (229); aortic disease (393); pulmonary artery disease (21); Hypotension (4); Arterial Occlusive Diseases (664)
